Organism: Mus musculus
Source: Gene Ontology annotations
Aspect: biological process
Evidence codes: IDA direct assay; IEA electronic annotation; IMP mutant phenotype; ISO sequence orthology; ISS sequence or structural similarity

Genes annotated directly (5):
- Ryr2 (ryanodine receptor 2, cardiac): involved in, IDA PMID:12324472
- Slc8a1: involved in, IMP PMID:10967099; ISO
- Atp2b1 (ATPase, Ca++ transporting, plasma membrane 1): involved in, ISO
- Atp2b4 (ATPase, Ca++ transporting, plasma membrane 4): involved in, ISO; IEA
- Mcoln1 (mucolipin 1): involved in, ISS; IEA; ISO

Complexes and other annotated entities (1):
- Ryanodine 2 complex: involved in, IDA PMID:12324472

GO term: calcium ion export
The directed movement of calcium ion out of a cell or organelle.
Identifier: GO:1901660
Parent terms: is a calcium ion transport
